Organism: Rattus norvegicus
Source: miEAA, miRWalk Pathways mature

microRNAs (2):
rno-miR-133a-3p rno-miR-21-5p

microRNA set: P00020 FAS signaling pathway
